Organism: Mus musculus
Source: Mouse Genome Informatics, Mammalian Phenotype annotations of single-gene genotypes

Genes whose perturbation gives this phenotype (3):
- Cryba2 (crystallin, beta A2): Cryba2<Aca30>/Cryba2<+> PMID:21212184
- Crybb2 (crystallin, beta B2): Crybb2<Phil>/Crybb2<Phil> PMID:7363969
- Sparc (secreted acidic cysteine rich glycoprotein): Sparc<tm1Cam>/Sparc<tm1Cam> PMID:9524110

Further genes annotated to more specific terms (7):
Rgn, Tim, Bmp4, Sh3pxd2b, Col4a1, Dmd, Loxl1

Phenotype: subcapsular cataract
a lens opacity localized beneath the anterior or posterior lens capsule
Identifier: MP:0010251
Synonyms: subcapsular cataracts; subcapsular opacity
Parent terms: is a cataract
Child terms with annotated genes: anterior subcapsular cataract (6); posterior subcapsular cataract (2)
